Cell type: Central memory CD8+ T cell, Bone marrow
Species: Homo sapiens
Database: CellMarker 2.0
Cell Ontology: CL:0000907
Papers: Tumor-intrinsic and -extrinsic determinants of response to blinatumomab in adults with B-ALL. Blood 2020 (PMID 32881995)
Tissue: Bone marrow
Condition: normal

Marker genes (2):
- IL7R (interleukin 7 receptor): experiment (PMID 32881995)
- SELL (selectin L): experiment (PMID 32881995)
